Organism: Homo sapiens
Source: Enrichr library Jensen TISSUES (part 4 of 6)
Set type: genes or proteins expressed in a tissue or cell type
Resource: http://tissues.jensenlab.org/

Genes, continued:
MINAR1, MINAR2, MINDY1, MINDY2, MINDY3, MINK1, MINPP1, MIOS, MIPEP, MIPOL1, MIR1-1HG, MIR1915HG, MIR3667HG, MIR9-1HG, MIS12, MIS18A, MIS18BP1, MISO1, MITD1, MITF, MIX23, MKI67, MKKS, MKLN1, MKNK1,
MKNK2, MKRN1, MKRN2, MKRN3, MKS1, MKX, MLC1, MLEC, MLF1, MLF2, MLH1, MLH3, MLKL, MLL4, MLLT1, MLLT10, MLLT11, MLLT3, MLLT6, MLPH, MLST8, MLX, MLXIP, MLYCD, MMAA,
MMAB, MMACHC, MMADHC, MMD, MMD2, MME, MMEL1, MMGT1, MMP1, MMP10, MMP11, MMP14, MMP15, MMP16, MMP19, MMP2, MMP23B, MMP24, MMP25, MMP26, MMP28, MMP3, MMP8, MMP9, MMRN1,
MMRN2, MMS19, MMS22L, MMUT, MN1, MNAT1, MND1, MNDA, MNMIP1, MNS1, MNT, MOAP1, MOB1A, MOB1B, MOB2, MOB3A, MOB3B, MOB3C, MOB4, MOCOS, MOCS1, MOCS2, MOCS3, MOGAT1, MOGAT2,
MOGAT3, MOGS, MOK, MON1A, MON1B, MON2, MORC2, MORC3, MORC4, MORF4L1, MORF4L2, MORN1, MORN2, MORN3, MORN4, MORN5, MOS, MOSPD1, MOSPD2, MOSPD3, MOV10, MOV10L1, MOXD1, MPC1, MPC2,
MPDU1, MPDZ, MPEG1, MPG, MPHOSPH10, MPHOSPH6, MPHOSPH8, MPHOSPH9, MPI, MPL, MPLKIP, MPND, MPO, MPP1, MPP2, MPP3, MPP7, MPPE1, MPPED2, MPRIP, MPST, MPV17, MPV17L, MPZL1, MPZL2,
MPZL3, MR1, MRAP, MRAP2, MRAS, MRC1, MRC2, MRE11, MREG, MRFAP1, MRFAP1L1, MRGBP, MRGPRD, MRGPRF, MRI1, MRM1, MRM2, MRM3, MRNIP, MROH1, MROH2A, MROH2B, MROH6, MROH8, MROH9,
MRPL1, MRPL10, MRPL11, MRPL12, MRPL13, MRPL14, MRPL15, MRPL16, MRPL17, MRPL18, MRPL19, MRPL2, MRPL20, MRPL21, MRPL22, MRPL23, MRPL24, MRPL27, MRPL28, MRPL3, MRPL32, MRPL33, MRPL34, MRPL35, MRPL36,
MRPL37, MRPL38, MRPL39, MRPL4, MRPL40, MRPL41, MRPL42, MRPL43, MRPL44, MRPL45, MRPL46, MRPL47, MRPL48, MRPL49, MRPL50, MRPL51, MRPL52, MRPL53, MRPL54, MRPL55, MRPL57, MRPL58, MRPL9, MRPS10, MRPS11,
MRPS12, MRPS14, MRPS15, MRPS16, MRPS17, MRPS18A, MRPS18B, MRPS18C, MRPS2, MRPS21, MRPS22, MRPS23, MRPS24, MRPS25, MRPS26, MRPS27, MRPS28, MRPS30, MRPS31, MRPS33, MRPS34, MRPS35, MRPS5, MRPS6, MRPS7,
MRPS9, MRRF, MRS2, MRTFA, MRTFB, MRTO4, MS4A13, MS4A14, MS4A18, MS4A4A, MS4A6A, MS4A7, MS4A8, MSANTD2, MSANTD3-TMEFF1, MSANTD4, MSC, MSH2, MSH3, MSH4, MSH6, MSI1, MSI2, MSL1, MSL2,
MSL3, MSLN, MSMO1, MSMP, MSN, MSR1, MSRA, MSRB1, MSRB2, MSRB3, MST1, MST1R, MSTN, MSTO1, MSX1, MSX2, MT-ATP6, MT-ATP8, MT-CO1, MT-CO2, MT-CO3, MT-CYB, MT-ND1, MT-ND2, MT-ND3,
MT-ND4, MT-ND4L, MT-ND5, MT-ND6, MT1A, MT1E, MT1F, MT1G, MT1H, MT1M, MT1X, MT2A, MT3, MTA1, MTA2, MTA3, MTAP, MTARC1, MTARC2, MTBP, MTCH1, MTCH2, MTCL1, MTCL2, MTCL3,
MTCP1, MTDH, MTERF1, MTERF2, MTERF3, MTERF4, MTF1, MTF2, MTFMT, MTFP1, MTFR1, MTFR1L, MTFR2, MTG1, MTG2, MTHFD1, MTHFD1L, MTHFD2, MTHFD2L, MTHFR, MTHFS, MTHFSD, MTIF2, MTIF3, MTM1,
MTMR1, MTMR10, MTMR11, MTMR12, MTMR14, MTMR2, MTMR3, MTMR4, MTMR6, MTMR9, MTNAP1, MTO1, MTOR, MTPAP, MTPN, MTR, MTRES1, MTREX, MTRF1, MTRF1L, MTRFR, MTRR, MTSS1, MTSS2, MTTP,
MTURN, MTUS1, MTUS2, MTX1, MTX2, MTX3, MUC1, MUC15, MUC2, MUC20, MUC3A, MUC5B, MUC7, MUCL1, MUL1, MUM1, MUS81, MUSTN1, MUTYH, MVB12A, MVB12B, MVD, MVK, MVP, MX1,
MX2, MXD1, MXD3, MXD4, MXI1, MXRA5, MXRA7, MXRA8, MYADM, MYADML2, MYB, MYBBP1A, MYBL1, MYBL2, MYBPC2, MYBPC3, MYC, MYCBP, MYCBP2, MYCBPAP, MYCL, MYCN, MYCT1, MYD88, MYDGF,
MYEF2, MYEOV, MYF5, MYG1, MYH1, MYH10, MYH11, MYH13, MYH14, MYH15, MYH2, MYH3, MYH6, MYH7, MYH7B, MYH8, MYH9, MYL1, MYL10, MYL11, MYL12A, MYL12B, MYL2, MYL3, MYL4,
MYL5, MYL6, MYL6B, MYL7, MYL9, MYLIP, MYLK, MYLK2, MYLK3, MYLK4, MYMK, MYNN, MYO10, MYO15A, MYO16, MYO18A, MYO18B, MYO19, MYO1A, MYO1B, MYO1C, MYO1D, MYO1E, MYO1F, MYO1G,
MYO1H, MYO3B, MYO5A, MYO5B, MYO5C, MYO6, MYO7A, MYO7B, MYO9A, MYO9B, MYOC, MYOCD, MYOD1, MYOF, MYOG, MYOM1, MYOM2, MYOM3, MYORG, MYOT, MYOZ1, MYOZ2, MYPN, MYPOP, MYRF,
MYRFL, MYRIP, MYSM1, MYT1, MYT1L, MZF1, MZT1, MZT2A, MZT2B, N4BP1, N4BP2, N4BP2L1, N4BP2L2, N4BP3, NAA10, NAA11, NAA15, NAA16, NAA20, NAA25, NAA30, NAA35, NAA38, NAA40, NAA50,
NAA60, NAA80, NAAA, NAALAD2, NAALADL1, NAALADL2, NAB1, NAB2, NABP1, NABP2, NACA, NACAD, NACC1, NACC2, NADK, NADK2, NADSYN1, NAE1, NAF1, NAGA, NAGK, NAGLU, NAGPA, NAIF1, NAIP,
NALCN, NALF1, NALF2, NAMPT, NAMPTP1, NANOGNB, NANOS1, NANOS2, NANOS3, NANP, NANS, NAP1L1, NAP1L2, NAP1L3, NAP1L4, NAP1L5, NAP1L6P, NAPA, NAPB, NAPEPLD, NAPG, NAPRT, NARF, NARS1, NARS2,
NASP, NAT1, NAT10, NAT14, NAT16, NAT2, NAT8, NAT9, NATD1, NAV1, NAV2, NAV3, NAXD, NAXE, NBAS, NBEA, NBEAL1, NBEAL2, NBL1, NBN, NBPF11, NBPF12, NBPF14, NBPF15, NBPF20,
NBPF3, NBPF4, NBPF6, NBR1, NCALD, NCAM2, NCAN, NCAPD2, NCAPD3, NCAPG, NCAPG2, NCAPH, NCAPH2, NCBP1, NCBP2, NCBP2L, NCBP3, NCDN, NCEH1, NCF1, NCF2, NCF4, NCK1, NCK2, NCKAP1,
NCKAP1L, NCKAP5, NCKAP5L, NCKIPSD, NCLN, NCMAP, NCOA1, NCOA2, NCOA3, NCOA4, NCOA5, NCOA6, NCOA7, NCOR1, NCOR2, NCR3LG1, NCSTN, NDC1, NDC80, NDE1, NDEL1, NDFIP1, NDFIP2, NDN, NDNF,
NDOR1, NDP, NDRG1, NDRG2, NDRG3, NDRG4, NDST1, NDST2, NDST4, NDUFA1, NDUFA10, NDUFA11, NDUFA12, NDUFA13, NDUFA2, NDUFA3, NDUFA5, NDUFA6, NDUFA7, NDUFA8, NDUFA9, NDUFAB1, NDUFAF1, NDUFAF2, NDUFAF3,
NDUFAF4, NDUFAF5, NDUFAF6, NDUFAF7, NDUFAF8, NDUFB1, NDUFB10, NDUFB11, NDUFB2, NDUFB3, NDUFB4, NDUFB5, NDUFB6, NDUFB7, NDUFB8, NDUFB9, NDUFC1, NDUFC2, NDUFS1, NDUFS2, NDUFS3, NDUFS4, NDUFS5, NDUFS6, NDUFS7,
NDUFS8, NDUFV1, NDUFV2, NDUFV3, NEB, NEBL, NECAB1, NECAB3, NECAP1, NECAP2, NECTIN1, NECTIN2, NECTIN3, NECTIN4, NEDD1, NEDD4, NEDD4L, NEDD8, NEDD9, NEFH, NEFM, NEGR1, NEIL1, NEIL2, NEK1,
NEK11, NEK2, NEK3, NEK4, NEK5, NEK6, NEK7, NEK8, NEK9, NELFA, NELFB, NELFCD, NELFE, NELL1, NELL2, NEMF, NEMP1, NEMP2, NENF, NEO1, NES, NET1, NETO2, NEU1, NEU3,
NEU4, NEURL1, NEURL1B, NEURL2, NEURL4, NEUROD1, NEUROD2, NEUROD4, NEUROG2, NEUROG3, NEXN, NF1, NF2, NFAM1, NFASC, NFAT5, NFATC1, NFATC2, NFATC2IP, NFATC3, NFATC4, NFE2, NFE2L1, NFE2L2, NFE2L3,
NFIA, NFIB, NFIC, NFIL3, NFIX, NFKB1, NFKB2, NFKBIA, NFKBIB, NFKBID, NFKBIE, NFKBIL1, NFKBIZ, NFRKB, NFS1, NFU1, NFX1, NFXL1, NFYA, NFYB, NFYC, NGB, NGDN, NGEF, NGFR,
NGLY1, NGRN, NHEJ1, NHERF1, NHERF2, NHLH1, NHLRC2, NHLRC3, NHP2, NHS, NHSL1, NHSL2, NHSL3, NIBAN1, NIBAN2, NIBAN3, NICN1, NICOL1, NID1, NID2, NIF3L1, NIFK, NIM1K, NIN, NINJ1,
NINJ2, NINL, NIP7, NIPA1, NIPA2, NIPAL1, NIPAL2, NIPAL3, NIPAL4, NIPBL, NIPSNAP1, NIPSNAP2, NIPSNAP3A, NIPSNAP3B, NISCH, NIT1, NIT2, NKAIN1, NKAIN2, NKAIN4, NKAP, NKAPD1, NKD1, NKD2, NKG7,
NKIRAS1, NKIRAS2, NKPD1, NKRF, NKTR, NKX1-1, NKX2-2, NKX2-8, NKX3-1, NKX3-2, NKX6-1, NKX6-3, NLE1, NLGN1, NLGN2, NLGN3, NLGN4X, NLGN4Y, NLK, NLN, NLRC4, NLRC5, NLRP1, NLRP10, NLRP12,
NLRP13, NLRP14, NLRP2, NLRP3, NLRP4, NLRP5, NLRP6, NLRP7, NLRX1, NMB, NMD3, NME1, NME1-NME2, NME3, NME4, NME6, NME7, NME8, NME9, NMI, NMNAT1, NMNAT2, NMNAT3, NMRAL1, NMRK1,
NMS, NMT1, NMT2, NMU, NMUR1, NNAT, NNMT, NNT, NOA1, NOAZFP, NOB1, NOBOX, NOC2L, NOC3L, NOC4L, NOCT, NOD1, NOD2, NODAL, NOG, NOL10, NOL11, NOL3, NOL4, NOL4L,
NOL6, NOL7, NOL8, NOL9, NOLC1, NOM1, NOMO1, NOMO2, NOMO3, NONO, NOP10, NOP14, NOP16, NOP2, NOP53, NOP56, NOP58, NOP9, NOPCHAP1, NOS1, NOS2, NOS3, NOSIP, NOSTRIN, NOTCH1,
NOTCH2, NOTCH2NLA, NOTCH3, NOTCH4, NOTO, NOTUM, NOVA1, NOVA2, NOX1, NOX3, NOX4, NOXA1, NPAP1, NPAS2, NPAS3, NPAT, NPB, NPC1, NPC2, NPDC1, NPEPL1, NPEPPS, NPFF, NPFFR1, NPFFR2,
NPHP1, NPHP4, NPHS1, NPIPA1, NPIPA3, NPIPB3, NPIPB7, NPL, NPLOC4, NPM1, NPM3, NPNT, NPPA, NPPC, NPR1, NPR2, NPR3, NPRL2, NPRL3, NPS, NPSR1, NPTN, NPTX2, NPTXR, NPVF,
NPY, NPY1R, NPY2R, NPY4R, NPY5R, NQO1, NQO2, NR1D1, NR1D2, NR1H2, NR1H3, NR1H4, NR1I3, NR2C1, NR2C2, NR2C2AP, NR2F1, NR2F2, NR2F6, NR3C1, NR3C2, NR4A1, NR4A2, NR4A3, NR5A2,
NR6A1, NRARP, NRAS, NRBF2, NRBP1, NRBP2, NRCAM, NRDC, NRDE2, NREP, NRF1, NRG4, NRGN, NRIP1, NRIP2, NRIP3, NRK, NRM, NRN1, NRN1L, NRP1, NRP2, NRROS, NRSN1, NRSN2,
NRXN2, NRXN3, NSA2, NSD1, NSD2, NSD3, NSDHL, NSF, NSFL1C, NSG1, NSL1, NSMAF, NSMCE1, NSMCE2, NSMCE3, NSMCE4A, NSMF, NSRP1, NSUN2, NSUN3, NSUN4, NSUN5, NSUN6, NSUN7, NT5C,
NT5C1A, NT5C2, NT5C3A, NT5C3B, NT5DC1, NT5DC2, NT5DC3, NT5DC4, NT5E, NTAN1, NTAQ1, NTF3, NTF4, NTHL1, NTMT1, NTN1, NTN4, NTNG1, NTPCR, NTRK1, NTRK2, NTRK3, NUAK1, NUAK2, NUB1,
NUBP1, NUBP2, NUBPL, NUCB1, NUCB2, NUCKS1, NUCLEOLIN, NUDC, NUDCD1, NUDCD2, NUDCD3, NUDT1, NUDT12, NUDT13, NUDT14, NUDT15, NUDT16, NUDT16L1, NUDT17, NUDT18, NUDT19, NUDT2, NUDT21, NUDT22, NUDT3,
NUDT4, NUDT5, NUDT6, NUDT7, NUDT8, NUDT9, NUF2, NUFIP1, NUFIP2, NUMA1, NUMB, NUMBL, NUP107, NUP133, NUP153, NUP155, NUP160, NUP188, NUP205, NUP210, NUP214, NUP35, NUP37, NUP42, NUP43,
NUP50, NUP54, NUP58, NUP62, NUP62CL, NUP85, NUP88, NUP93, NUP98, NUPR1, NUS1, NUSAP1, NUTF2, NUTM1, NUTM2D, NVL, NWD1, NWD2, NXF1, NXF3, NXF5, NXN, NXNL1, NXNL2, NXPE2,
NXPE3, NXPE4, NXPH2, NXPH3, NXPH4, NXT1, NXT2, NYAP1, NYAP2, NYNRIN, OAF, OARD1, OAS1, OAS2, OAS3, OASL, OAT, OAZ1, OAZ2, OAZ3, OBI1, OBP2A, OBSCN, OBSCN-AS1, OBSL1,
OCA2, OCEL1, OCIAD1, OCIAD2, OCLN, OCRL, OCSTAMP, ODAD1, ODAPH, ODC1, ODF1, ODF2, ODF2L, ODR4, OFCC1, OFD1, OGA, OGDH, OGDHL, OGFOD1, OGFOD2, OGFOD3, OGFR, OGFRL1, OGG1,
OGN, OGT, OIP5, OLA1, OLAH, OLFM2, OLFML1, OLFML2A, OLFML2B, OLFML3, OLIG2, OLIG3, OLR1, OMA1, OMD, ONECUT1, OOEP, OOSP1, OOSP2, OPA1, OPA3, OPALIN, OPCML, OPHN1, OPN3,
OPN4, OPRPN, OPTC, OPTN, OR10A5, OR10AD1, OR10D3, OR10Q1, OR10R2, OR10S1, OR10Z1, OR11H1, OR13C3, OR1L1, OR1L4, OR1L6, OR1M1, OR1S1, OR1S2, OR2AE1, OR2B11, OR2D3, OR2K2, OR2M4, OR2T11,
OR2V1, OR2V2, OR2W3, OR4C15, OR4C3, OR4K1, OR4N4, OR4X2, OR51E1, OR51E2, OR51G1, OR51J1, OR51M1, OR51Q1, OR51T1, OR52D1, OR52E2, OR52I2, OR52N1, OR56B1, OR5A2, OR5D16, OR5L1, OR5L2, OR5T1,
OR5T2, OR5T3, OR5V1, OR6B1, OR6K3, OR6N2, OR6P1, OR7C2, OR8K1, OR8S1, OR8U3, ORAI1, ORAI2, ORAI3, ORC1, ORC2, ORC3, ORC4, ORC5, ORC6, ORM1, ORM2, ORMDL1, ORMDL2, ORMDL3,
OS9, OSBP, OSBP2, OSBPL10, OSBPL11, OSBPL1A, OSBPL2, OSBPL3, OSBPL5, OSBPL7, OSBPL8, OSBPL9, OSCP1, OSER1, OSGEP, OSGEPL1, OSGIN1, OSGIN2, OSM, OSMR, OSR1, OSR2, OSTC, OSTF1, OSTM1,
OSTN, OTOA, OTOF, OTOP1, OTOP2, OTOP3, OTOR, OTP, OTUB1, OTUB2, OTUD1, OTUD3, OTUD4, OTUD5, OTUD6A, OTUD6B, OTUD7A, OTUD7B, OTULIN, OTULINL, OTX2, OVCH1, OVGP1, OVOL1, OXA1L,
OXCT1, OXER1, OXLD1, OXNAD1, OXR1, OXSM, OXSR1, OXTR, P2RX1, P2RX2, P2RX4, P2RX5, P2RX6, P2RX7, P2RY1, P2RY10, P2RY11, P2RY12, P2RY13, P2RY14, P2RY2, P2RY4, P2RY6, P3H1, P3H2,
P3H3, P3H4, P4HA1, P4HA2, P4HA3, P4HB, P4HTM, PA2G4, PAAF1, PABIR1, PABIR2, PABIR3, PABPC1, PABPC1L, PABPC1L2A, PABPC1L2B, PABPC3, PABPC4, PABPC5, PABPN1, PABPN1L, PACC1, PACRGL, PACS1, PACS2,
PACSIN1, PACSIN2, PACSIN3, PADI1, PADI2, PADI3, PADI4, PAEP, PAF1, PAFAH1B1, PAFAH1B2, PAFAH1B3, PAFAH2, PAG1, PAGE2, PAGE2B, PAGE3, PAGE4, PAGE5, PAGR1, PAH, PAICS, PAIP1, PAIP2, PAK1,
PAK1IP1, PAK2, PAK3, PAK4, PAK5, PAK6, PALB2, PALD1, PALLD, PALM, PALM2AKAP2, PALM3, PALMD, PALS1, PALS2, PAM, PAM16, PAMR1, PAN2, PAN3, PANK1, PANK2, PANK3, PANK4, PANX1,
PAOX, PAPLN, PAPOLA, PAPOLB, PAPOLG, PAPPA, PAPPA2, PAPSS1, PAPSS2, PAQR3, PAQR4, PAQR5, PAQR7, PAQR8, PAQR9, PARD3, PARD3B, PARD6A, PARD6B, PARD6G, PARK7, PARL, PARM1, PARN, PARP1,
PARP10, PARP11, PARP12, PARP14, PARP15, PARP16, PARP2, PARP3, PARP4, PARP6, PARP8, PARP9, PARPBP, PARS2, PARVA, PARVB, PARVG, PASD1, PASK, PATE4, PATJ, PATL1, PATZ1, PAWR, PAX2,
PAX3, PAX4, PAX5, PAX6, PAX8, PAXBP1, PAXIP1, PAXX, PBDC1, PBK, PBLD, PBRM1, PBX1, PBX2, PBX3, PBXIP1, PC, PCARE, PCBD1, PCBD2, PCBP1, PCBP2, PCBP3, PCBP4, PCCA,
PCCB, PCDH1, PCDH10, PCDH11X, PCDH11Y, PCDH12, PCDH15, PCDH17, PCDH18, PCDH19, PCDH7, PCDH8, PCDHAC2, PCDHB1, PCDHB10, PCDHB11, PCDHB12, PCDHB14, PCDHB15, PCDHB16, PCDHB4, PCDHB6, PCDHB8, PCDHGC4, PCED1A,
PCED1B, PCF11, PCGF1, PCGF2, PCGF3, PCGF5, PCGF6, PCID2, PCIF1, PCK1, PCK2, PCLAF, PCLO, PCM1, PCMT1, PCMTD1, PCMTD2, PCNA, PCNP, PCNT, PCNX1, PCNX2, PCNX3, PCNX4, PCOLCE,
PCOLCE2, PCP4, PCSK1, PCSK1N, PCSK2, PCSK4, PCSK5, PCSK6, PCSK7, PCTP, PCYOX1, PCYOX1L, PCYT1A, PCYT1B, PCYT2, PDAP1, PDC, PDCD1, PDCD10, PDCD11, PDCD1LG2, PDCD2, PDCD2L, PDCD4, PDCD5,
PDCD6, PDCD6IP, PDCD7, PDCL, PDCL2, PDCL3, PDE10A, PDE11A, PDE12, PDE1A, PDE1B, PDE1C, PDE2A, PDE3A, PDE3B, PDE4A, PDE4B, PDE4C, PDE4D, PDE4DIP, PDE5A, PDE6B, PDE6D, PDE6G, PDE7A,
PDE7B, PDE8A, PDE8B, PDE9A, PDGFA, PDGFB, PDGFC, PDGFD, PDGFRA, PDGFRB, PDGFRL, PDHA1, PDHA2, PDHB, PDHX, PDIA2, PDIA3, PDIA4, PDIA5, PDIA6, PDIK1L, PDK1, PDK2, PDK3, PDK4,
PDLIM1, PDLIM2, PDLIM3, PDLIM4, PDLIM5, PDLIM7, PDP1, PDP2, PDPK1, PDPN, PDPR, PDRG1, PDS5A, PDS5B, PDSS1, PDSS2, PDXDC1, PDXK, PDXP, PDYN, PDZD11, PDZD2, PDZD4, PDZD8, PDZD9,
PDZK1, PDZK1IP1, PDZRN3, PDZRN4, PEA15, PEAK1, PEAK3, PEAR1, PEBP1, PEBP4, PECR, PEDS1, PEF1, PEG10, PEG3, PELI1, PELI2, PELI3, PELO, PELP1, PEMT, PENK, PEPD, PER1, PER2,
PER3, PERP, PES1, PET100, PET117, PEX1, PEX10, PEX11A, PEX11B, PEX12, PEX13, PEX14, PEX16, PEX19, PEX2, PEX26, PEX3, PEX39, PEX5, PEX6, PEX7, PF4, PF4V1, PFAS, PFDN1,
PFDN2, PFDN4, PFDN5, PFDN6, PFKFB2, PFKFB3, PFKFB4, PFKL, PFKM, PFKP, PFN1, PFN2, PFN3, PGA3, PGAM1, PGAM2, PGAM4, PGAP1, PGAP2, PGAP3, PGAP4, PGAP6, PGBD1, PGBD2, PGBD3,
PGBD5, PGC, PGCKA1, PGD, PGF, PGGHG, PGGT1B, PGK1, PGK2, PGLS, PGLYRP2, PGLYRP3, PGM1, PGM2, PGM3, PGM5, PGP, PGPEP1, PGPEP1L, PGR, PGRMC1, PGRMC2, PGS1, PHACTR1, PHACTR2,
PHACTR3, PHACTR4, PHAF1, PHAX, PHB1, PHB2, PHC1, PHC2, PHC3, PHETA1, PHETA2, PHEX, PHF1, PHF10, PHF11, PHF12, PHF13, PHF14, PHF19, PHF2, PHF20, PHF20L1, PHF21A, PHF23, PHF24,
PHF3, PHF5A, PHF6, PHF7, PHF8, PHGDH, PHIP, PHKA1, PHKA2, PHKB, PHKG2, PHLDA1, PHLDA2, PHLDA3, PHLDB1, PHLDB2, PHLDB3, PHLPP1, PHLPP2, PHOSPHO1, PHOSPHO2, PHPT1, PHRF1, PHTF1, PHTF2,
PHYH, PHYHD1, PHYHIP, PHYKPL, PI15, PI16, PI4K2B, PI4KA, PI4KB, PIANP, PIAS1, PIAS2, PIAS3, PIAS4, PIBF1, PICALM, PICK1, PID1, PIDD1, PIERCE1, PIEZO1, PIF1, PIGA, PIGB, PIGC,
PIGF, PIGG, PIGH, PIGK, PIGL, PIGM, PIGN, PIGO, PIGP, PIGQ, PIGR, PIGS, PIGT, PIGU, PIGV, PIGW, PIGX, PIGZ, PIH1D1, PIH1D2, PIK3AP1, PIK3C2A, PIK3C2B, PIK3C3, PIK3CA,
PIK3CB, PIK3CD, PIK3CD-AS1, PIK3CG, PIK3IP1, PIK3R1, PIK3R2, PIK3R3, PIK3R4, PIK3R5, PIKFYVE, PILRA, PILRB, PIM1, PIM2, PIM3, PIMREG, PIN1, PIN4, PINK1, PIP, PIP4K2A, PIP4K2B, PIP4K2C, PIP4P1,
PIP4P2, PIP5K1A, PIP5K1B, PIP5K1C, PIP5KL1, PIPOX, PIR, PISD, PITHD1, PITPNA, PITPNB, PITPNC1, PITPNM1, PITPNM2, PITRM1, PITX1, PITX2, PITX3, PIWIL1, PIWIL3, PIWIL4, PJA1, PJA2, PKD1, PKD1L1,
PKD1L1-AS1, PKD2, PKD2L1, PKD2L2, PKDCC, PKHD1L1, PKIA, PKIB, PKIG, PKLR, PKM, PKMYT1, PKN1, PKN2, PKN3, PKNOX1, PKNOX2, PKP1, PKP2, PKP3, PKP4, PLA1A, PLA2G10, PLA2G12A, PLA2G12B,
PLA2G15, PLA2G1B, PLA2G2A, PLA2G3, PLA2G4A, PLA2G4C, PLA2G4F, PLA2G5, PLA2G6, PLA2G7, PLA2R1, PLAA, PLAAT1, PLAAT2, PLAAT3, PLAAT4, PLAAT5, PLAC1, PLAC8, PLAC9, PLAG1, PLAGL1, PLAGL2, PLAT, PLAU,
PLAUR, PLB1, PLBD1, PLBD2, PLCB1, PLCB2, PLCB3, PLCB4, PLCD1, PLCD3, PLCD4, PLCE1, PLCG1, PLCG2, PLCH1, PLCH2, PLCL1, PLCL2, PLCXD1, PLCXD2, PLCXD3, PLD1, PLD2, PLD3, PLD4,
PLD5, PLD6, PLEC, PLEK, PLEK2, PLEKHA1, PLEKHA2, PLEKHA3, PLEKHA4, PLEKHA5, PLEKHA6, PLEKHA7, PLEKHA8, PLEKHB2, PLEKHD1, PLEKHF1, PLEKHF2, PLEKHG1, PLEKHG2, PLEKHG3, PLEKHG4, PLEKHG4B, PLEKHG5, PLEKHG6, PLEKHH1,
PLEKHH2, PLEKHH3, PLEKHJ1, PLEKHM2, PLEKHM3, PLEKHN1, PLEKHO1, PLEKHO2, PLEKHS1, PLET1, PLG, PLGLB1, PLGLB2, PLGRKT, PLIN1, PLIN2, PLIN3, PLK1, PLK2, PLK3, PLK4, PLLP, PLOD1, PLOD2, PLOD3,
PLP1, PLP2, PLPBP, PLPP1, PLPP2, PLPP3, PLPP4, PLPP5, PLPP6, PLPPR2, PLPPR3, PLPPR4, PLRG1, PLS1, PLS3, PLSCR1, PLSCR3, PLSCR4, PLSCR5, PLTP, PLVAP, PLXDC1, PLXDC2, PLXNA1, PLXNA2,
PLXNA3, PLXNA4, PLXNB1, PLXNB2, PLXNC1, PLXND1, PM20D2, PMAIP1, PMEL, PMEPA1, PMF1, PMFBP1, PML, PMM1, PMM2, PMP22, PMPCA, PMPCB, PMS1, PMS2, PMVK, PNCK, PNISR, PNKD, PNKP,
PNLDC1, PNLIP, PNLIPRP3, PNMA1, PNMA6A, PNMA8A, PNMA8B, PNMT, PNN, PNO1, PNOC, PNP, PNPLA1, PNPLA2, PNPLA3, PNPLA4, PNPLA5, PNPLA6, PNPLA7, PNPLA8, PNPO, PNPT1, PNRC1, PNRC2, POC1A,
POC1B, POC5, PODN, PODNL1, PODXL, PODXL2, POF1B, POFUT1, POFUT2, POFUT3, POFUT4, POGK, POGLUT1, POGLUT2, POGLUT3, POGZ, POLA1, POLA2, POLB, POLD1, POLD2, POLD3, POLD4, POLDIP3, POLE,
POLE2, POLE3, POLE4, POLG, POLH, POLI, POLK, POLL, POLM, POLQ, POLR1A, POLR1B, POLR1C, POLR1D, POLR1E, POLR1F, POLR1G, POLR2A, POLR2B, POLR2C, POLR2D, POLR2E, POLR2F, POLR2G, POLR2H,
POLR2I, POLR2J, POLR2J3, POLR2L, POLR3A, POLR3B, POLR3C, POLR3D, POLR3E, POLR3F, POLR3GL, POLR3H, POLR3K, POLRMT, POM121, POM121C, POM121L12, POM121L2, POM121L7P, POMGNT1, POMGNT2, POMK, POMP, POMT1, POMT2,
POMZP3, PON1, PON2, PON3, POP4, POP5, POP7, POPDC1, POPDC2, POPDC3, POR, PORCN, POSTN, POT1, POTEB, POTEC, POTEE, POTEF, POTEG, POTEH, POTEI, POTEJ, POTEM, POU2AF2, POU2AF3,
POU2F1, POU2F2, POU2F3, POU3F4, POU4F3, POU6F1, POU6F2, PP13004, PP2D1, PPA1, PPA2, PPAN-P2RY11, PPARA, PPARD, PPARG, PPAT, PPBP, PPCDC, PPCS, PPDPF, PPDPFL, PPEF1, PPEF2, PPFIA1, PPFIA2,
PPFIA3, PPFIA4, PPFIBP1, PPFIBP2, PPHLN1, PPIA, PPIAL4C, PPIAL4G, PPIB, PPIC, PPID, PPIE, PPIF, PPIG, PPIH, PPIL1, PPIL2, PPIL3, PPIL4, PPIP5K1, PPIP5K2, PPL, PPM1A, PPM1B, PPM1D,
PPM1E, PPM1F, PPM1G, PPM1H, PPM1K, PPM1L, PPM1M, PPM1N, PPME1, PPOX, PPP1CA, PPP1CB, PPP1CC, PPP1R10, PPP1R11, PPP1R12A, PPP1R12B, PPP1R12C, PPP1R13B, PPP1R13L, PPP1R14A, PPP1R14B, PPP1R14C, PPP1R14D, PPP1R15A,
PPP1R15B, PPP1R16A, PPP1R16B, PPP1R18, PPP1R1B, PPP1R1C, PPP1R2, PPP1R21, PPP1R26, PPP1R27, PPP1R35, PPP1R37, PPP1R3B, PPP1R3C, PPP1R3D, PPP1R3E, PPP1R3F, PPP1R3G, PPP1R42, PPP1R7, PPP1R8, PPP1R9A, PPP2CA, PPP2CB, PPP2R1A,
PPP2R1B, PPP2R2A, PPP2R2B, PPP2R2C, PPP2R2D, PPP2R3A, PPP2R3B, PPP2R3C, PPP2R5A, PPP2R5B, PPP2R5C, PPP2R5D, PPP2R5E, PPP3CA, PPP3CB, PPP3CC, PPP3R1, PPP3R2, PPP4C, PPP4R1, PPP4R1L, PPP4R2, PPP4R3A, PPP4R3B, PPP4R4,
PPP5C, PPP5D1P, PPP6C, PPP6R1, PPP6R2, PPP6R3, PPRC1, PPT1, PPTC7, PPWD1, PQBP1, PRADC1, PRAF2, PRAG1, PRAM1, PRAME, PRAMEF12, PRAMEF7, PRAMEF8, PRAP1, PRC1, PRCC, PRCD, PRCP, PRDM1,
PRDM10, PRDM11, PRDM14, PRDM15, PRDM2, PRDM4, PRDM5, PRDM6, PRDM8, PRDM9, PRDX1, PRDX2, PRDX3, PRDX4, PRDX5, PRDX6, PREB, PRELID1, PRELID2, PRELID3A, PRELID3B, PRELP, PREP, PREPL, PREX1,
PREX2, PRF1, PRG2, PRG4, PRH1, PRH2, PRICKLE1, PRICKLE2, PRICKLE3, PRICKLE4, PRIM1, PRIMA1, PRIMPOL, PRKAA1, PRKAB1, PRKAB2, PRKACA, PRKACB, PRKACG, PRKAG1, PRKAG2, PRKAR1A, PRKAR1B, PRKAR2A, PRKAR2B,
PRKCA, PRKCB, PRKCD, PRKCE, PRKCG, PRKCH, PRKCI, PRKCSH, PRKCZ, PRKD1, PRKD2, PRKD3, PRKDC, PRKG1, PRKG2, PRKN, PRKRA, PRKRIP1, PRKX, PRL, PRLH, PRLR, PRM1, PRM2, PRM3,
PRMT1, PRMT2, PRMT2IP, PRMT3, PRMT5, PRMT6, PRMT7, PRMT8, PRMT9, PRNP, PROC, PROCA1, PROCR, PRODH, PROK1, PROKR1, PROKR2, PROM1, PROM2, PRORP, PROS1, PROSER1, PROSER2, PROSER3, PROX2,
PROZ, PRP4K, PRPF18, PRPF19, PRPF3, PRPF31, PRPF38A, PRPF38B, PRPF39, PRPF4, PRPF40A, PRPF40B, PRPF6, PRPF8, PRPH, PRPS1, PRPS1L1, PRPS2, PRPSAP1, PRPSAP2, PRR11, PRR12, PRR13, PRR14, PRR15,
PRR15L, PRR16, PRR22, PRR23E, PRR25, PRR29, PRR30, PRR32, PRR33, PRR35, PRR4, PRR5, PRR5-ARHGAP8, PRR5L, PRR7, PRR9, PRRC1, PRRC2A, PRRC2B, PRRC2C, PRRG1, PRRG2, PRRG3, PRRG4, PRRT1,
PRRT2, PRRT3, PRRT4, PRRX1, PRSS1, PRSS12, PRSS16, PRSS21, PRSS22, PRSS23, PRSS27, PRSS3, PRSS36, PRSS37, PRSS42P, PRSS48, PRSS50, PRSS53, PRSS54, PRSS55, PRSS57, PRSS8, PRTFDC1, PRTG, PRTN3,
PRUNE1, PRUNE2, PRX, PRXL2B, PRXL2C, PSAP, PSAPL1, PSAT1, PSCA, PSD, PSD2, PSD3, PSD4, PSEN1, PSEN2, PSENEN, PSG1, PSG11, PSG2, PSG3, PSG4, PSG5, PSG6, PSG8, PSG9,
PSIP1, PSKH1, PSKH2, PSMA1, PSMA2, PSMA3, PSMA4, PSMA5, PSMA6, PSMA7, PSMA8, PSMB1, PSMB10, PSMB11, PSMB2, PSMB3, PSMB4, PSMB5, PSMB6, PSMB7, PSMB8, PSMC1, PSMC2, PSMC3, PSMC3IP,
PSMC4, PSMC5, PSMC6, PSMD1, PSMD10, PSMD11, PSMD12, PSMD13, PSMD14, PSMD2, PSMD3, PSMD4, PSMD5, PSMD6, PSMD7, PSMD8, PSMD9, PSME1, PSME2, PSME3, PSME3IP1, PSME4, PSMF1, PSMG1, PSMG2,
PSMG3, PSMG4, PSPC1, PSPH, PSPN, PSRC1, PSTK, PSTPIP1, PSTPIP2, PTAFR, PTAR1, PTBP1, PTBP2, PTBP3, PTCD1, PTCD2, PTCD3, PTCH1, PTCH2, PTCHD1, PTCHD3, PTCHD4, PTDSS1, PTDSS2, PTEN,
PTER, PTF1A, PTGDS, PTGER2, PTGER3, PTGER4, PTGES, PTGES2, PTGES3, PTGES3L-AARSD1, PTGFR, PTGFRN, PTGIR, PTGIS, PTGR1, PTGR2, PTGR3, PTGS1, PTGS2, PTH1R, PTHLH, PTK2, PTK2B, PTK6, PTK7,
PTMA, PTMS, PTN, PTOV1, PTP4A1, PTP4A2, PTP4A3, PTPA, PTPDC1, PTPMT1, PTPN1, PTPN11, PTPN12, PTPN13, PTPN14, PTPN18, PTPN2, PTPN20, PTPN21, PTPN22, PTPN23, PTPN3, PTPN4, PTPN5, PTPN6

Set: Placenta
